Organism: Macaca mulatta
Source: Gene Ontology annotations
Aspect: biological process
Evidence codes: IEA electronic annotation

Genes annotated directly (1):
- PARK7 (Parkinsonism associated deglycase): involved in, IEA

GO term: lactate biosynthetic process
The chemical reactions and pathways resulting in the formation of lactate, the anion of lactic acid.
Identifier: GO:0019249
Synonyms: lactate anabolism; lactate biosynthesis; lactate formation; lactate synthesis
Parent terms: is a lactate metabolic process; is a monocarboxylic acid biosynthetic process
